Disease: Alzheimer's disease 18
Species: Homo sapiens
Database: Rat Genome Database disease ontology annotations
Description: An Alzheimer's disease that has material basis in a mutation in the ADAM10 gene on chromosome 15q21.
Identifier: DOID:0110050
Synonyms: AD18; Alzheimer's disease 18, late onset; Alzheimer disease 18; late-onset Alzheimer disease-18
Parent terms: is a monogenic disease; is a Alzheimer's disease
Evidence codes: IAGP association of genotype and phenotype

Genes annotated directly (1):
- ADAM10 (ADAM metallopeptidase domain 10): IAGP from ClinVar; IAGP from ClinVar PMID:25741868 | susceptibility, IAGP from OMIM
